Relations of Homo sapiens SUPT5H in curated interaction databases, through Pathway Commons

SUPT5H interacts with ACIN1 (BioGRID) [PMID 35271311]; AICDA (BioGRID) [PMID 34983926]; AIPL1 (IntAct/BioGRID) [PMID 27173435]; ANLN (BioGRID) [PMID 33961781]; APEX1 (BioGRID) [PMID 28986522, 34079125]; AQR (BioGRID) [PMID 29395067]; ARID1A (BioGRID) [PMID 29395067]; ARID1B (BioGRID) [PMID 29395067]; ATF1 (BioGRID) [PMID 35271311]; ATL2 (BioGRID) [PMID 35271311]; ATP1B3 (BioGRID) [PMID 35271311]; ATP2A1 (BioGRID) [PMID 34079125]; ATP6V1B2 (BioGRID) [PMID 22863883]; ATRX (BioGRID) [PMID 34162889]; BARD1 (BioGRID) [PMID 22990118]; BAZ1B (BioGRID) [PMID 31045206]; BCL11A (BioGRID) [PMID 29395067]; BCLAF1 (BioGRID) [PMID 35271311]; BICRA (BioGRID) [PMID 29395067]; BIRC3 (BioGRID) [PMID 30948266]; BRCA1 (BioGRID) [PMID 18197258]; BRD4 (BioGRID) [PMID 32416067, 35987950]; C9orf78 (BioGRID) [PMID 35241646]; CAP2 (BioGRID) [PMID 35271311]; CARM1 (BioGRID) [PMID 22863883].
SUPT5H interacts with CBX3 (BioGRID) [PMID 34079125]; CCDC71 (BioGRID) [PMID 33961781]; CCNF (BioGRID) [PMID 36114006]; CCNH (BioGRID) [PMID 10958691]; CCNT1 (BioGRID/HPRD) [PMID 10958691, 11145967, 14580347, 15201869, 35831314]; CCNT2 (BioGRID) [PMID 15201869]; CCR9 (HPRD) [PMID 16169070]; CDC5L (BioGRID) [PMID 29395067]; CDC73 (IntAct/BioGRID) [PMID 26496610, 29395067, 35271311]; CDH2 (BioGRID) [PMID 22939629]; CDK7 (IntAct/DIP/BioGRID) [PMID 10958691, 16327805]; CDK9 (IntAct/DIP/BioGRID/HPRD) [PMID 10958691, 11145967, 14580347, 15201869, 16327805, 23064645 and 1 more]; CDKL1 (IntAct/BioGRID) [PMID 26186194, 28514442]; CDKN1B (IntAct/BioGRID) [PMID 34591612]; CEP126 (IntAct) [PMID 16169070]; CEP170P1 (IntAct/BioGRID) [PMID 26496610]; CEP290 (IntAct/BioGRID) [PMID 26638075]; CEP43 (IntAct/BioGRID) [PMID 27173435]; CEP55 (IntAct/BioGRID) [PMID 27107012]; CFTR (IntAct) [PMID 36012204]; CHD3 (BioGRID) [PMID 28977666]; CHD4 (BioGRID) [PMID 28977666]; CHD7 (BioGRID) [PMID 29395067]; CIC (BioGRID) [PMID 29395067]; CIT (BioGRID) [PMID 31586073].
SUPT5H interacts with CLP1 (BioGRID) [PMID 29395067]; CLPX (HPRD) [PMID 12612062]; CMTR1 (BioGRID) [PMID 29395067]; COIL (BioGRID) [PMID 34079125]; CPNE2 (IntAct/BioGRID) [PMID 28514442]; CPNE4 (IntAct/BioGRID) [PMID 28514442]; CPNE7 (IntAct/BioGRID) [PMID 28514442]; CPSF2 (BioGRID) [PMID 26344197]; CPSF6 (BioGRID) [PMID 29395067, 35271311]; CPSF7 (BioGRID) [PMID 34133714]; CRNKL1 (BioGRID) [PMID 29395067, 35271311]; CSDE1 (BioGRID) [PMID 22863883]; CSNK2A1 (IntAct/BioGRID) [PMID 22113938, 26344197, 35271311, 35325203]; CSNK2A2 (BioGRID) [PMID 26344197, 35271311]; CSNK2B (BioGRID) [PMID 26344197]; CT45A5 (BioGRID) [PMID 33961781, 35271311]; CTR9 (IntAct/BioGRID) [PMID 26344197, 26496610, 35271311]; CUL3 (IntAct/BioGRID) [PMID 21145461, 35563538]; CUL7 (BioGRID) [PMID 24711643]; CWF19L2 (BioGRID) [PMID 29395067]; DBN1 (IntAct/HPRD) [PMID 16169070]; DCAF6 (HPRD) [PMID 16169070]; DDA1 (BioGRID) [PMID 37689310]; DDX17 (BioGRID) [PMID 35271311]; DDX23 (BioGRID) [PMID 34079125].
SUPT5H interacts with DDX28 (BioGRID) [PMID 33961781]; DDX39B (BioGRID) [PMID 35271311]; DDX5 (BioGRID) [PMID 35271311]; DHX15 (DIP) [PMID 18562274]; DHX38 (BioGRID) [PMID 29395067]; DHX40 (BioGRID) [PMID 34079125]; DICER1 (DIP) [PMID 24814348]; DISC1 (IntAct) [PMID 31413325]; DOK4 (IntAct/BioGRID) [PMID 26186194, 28514442, 33961781]; DOT1L (BioGRID) [PMID 29395067]; DSCAM (IntAct) [PMID 35914814]; E2F1 (BIND) [PMID 12808131]; EDEM1 (BioGRID) [PMID 32423001]; EEF1D (BioGRID) [PMID 26344197]; EFTUD2 (BioGRID) [PMID 35271311]; EGFR (BioGRID) [PMID 28065597]; EIF3F (BioGRID) [PMID 31527668]; EIF4A3 (BioGRID) [PMID 35271311]; EIF5B (BioGRID) [PMID 35831314]; ELOA (BioGRID) [PMID 33298525]; ELOF1 (BioGRID) [PMID 34108663]; EMC1 (BioGRID) [PMID 27342126]; EMC2 (BioGRID) [PMID 27342126]; ENO1 (BioGRID) [PMID 22658674]; EP300 (BioGRID) [PMID 33742100].
SUPT5H interacts with EP400 (BioGRID) [PMID 29395067]; ERCC3 (DIP) [PMID 18562274]; ERGIC2 (BioGRID) [PMID 34079125]; ERH (BioGRID) [PMID 35271311]; EXOSC7 (BioGRID) [PMID 34133714]; EYA4 (IntAct/BioGRID) [PMID 27880917]; EZH2 (BioGRID) [PMID 27634302]; FAN1 (IntAct/BioGRID) [PMID 26496610]; FARSB (BioGRID) [PMID 22863883]; FGF12 (BioGRID) [PMID 33961781]; FHL3 (BioGRID) [PMID 30217970]; FN1 (IntAct/BioGRID) [PMID 19738201]; FTSJ3 (BioGRID) [PMID 33961781]; FUS (BioGRID) [PMID 35271311]; GANAB (BioGRID) [PMID 22863883]; GART (BioGRID) [PMID 22863883]; GOLGA2 (IntAct/BioGRID) [PMID 27107012, 34079125]; GPS2 (BioGRID) [PMID 29395067]; GSE1 (BioGRID) [PMID 29395067]; GTF2B (DIP) [PMID 18562274]; GTF2F2 (DIP/BioGRID) [PMID 18562274, 22939629, 26344197]; GTF2H1 (IntAct/DIP) [PMID 18562274, 20211142]; GTF3C1 (IntAct/HPRD) [PMID 16169070]; H2AC4 (BioGRID) [PMID 33961781]; H2AC8 (BioGRID) [PMID 33961781].
SUPT5H interacts with H2AX (IntAct/BioGRID/HPRD) [PMID 16169070, 28242625]; H2AZ1 (BioGRID) [PMID 35271311]; H2BC10 (BioGRID) [PMID 34079125]; H2BC21 (BioGRID) [PMID 35271311]; H2BC4 (BioGRID) [PMID 34079125]; H2BC6 (BioGRID) [PMID 34079125]; H2BC7 (BioGRID) [PMID 34079125]; H2BC8 (BioGRID) [PMID 34079125]; H3C1 (BioGRID) [PMID 33961781]; H3C10 (BioGRID) [PMID 33961781]; H3C11 (BioGRID) [PMID 33961781]; H3C12 (BioGRID) [PMID 33961781]; H3C2 (BioGRID) [PMID 33961781]; H3C3 (BioGRID) [PMID 33961781]; H3C4 (BioGRID) [PMID 33961781]; H3C6 (BioGRID) [PMID 33961781]; H3C7 (BioGRID) [PMID 33961781]; H3C8 (BioGRID) [PMID 33961781]; H4C1 (BioGRID) [PMID 30804502]; H4C11 (BioGRID) [PMID 30804502]; H4C12 (BioGRID) [PMID 30804502]; H4C13 (BioGRID) [PMID 30804502]; H4C14 (BioGRID) [PMID 30804502]; H4C15 (BioGRID) [PMID 30804502]; H4C16 (BioGRID) [PMID 30804502].
SUPT5H interacts with H4C2 (BioGRID) [PMID 30804502]; H4C3 (BioGRID) [PMID 30804502]; H4C4 (BioGRID) [PMID 30804502]; H4C5 (BioGRID) [PMID 30804502]; H4C6 (BioGRID) [PMID 30804502]; H4C8 (BioGRID) [PMID 30804502]; H4C9 (BioGRID) [PMID 30804502]; HBP1 (BioGRID) [PMID 29911972]; HDAC3 (BioGRID) [PMID 29395067]; HEXIM1 (HPRD) [PMID 14580347]; HIVEP1 (BioGRID) [PMID 29395067]; HMGA1 (BioGRID) [PMID 35271311]; HNF4A (BIND) [PMID 14988562]; HNRNPC (BioGRID) [PMID 35271311]; HNRNPF (IntAct/BioGRID) [PMID 28514442]; HNRNPK (BioGRID) [PMID 22939629]; HSP90AA1 (BioGRID) [PMID 22939629]; HSPA1A (BioGRID) [PMID 32687490]; HSPA1B (BioGRID) [PMID 32687490]; HSPA7 (BioGRID) [PMID 32687490]; HSPB1 (IntAct/BioGRID) [PMID 25277244]; HTATSF1 (BioGRID/HPRD) [PMID 10393184, 10454543, 35831314]; HTT (IntAct) [PMID 17500595]; ICE1 (BioGRID) [PMID 29395067]; IFI16 (BioGRID) [PMID 25693804].
SUPT5H interacts with IK (IntAct/HPRD) [PMID 16169070]; IKBKG (IntAct/BioGRID) [PMID 20211142]; ILF2 (BioGRID) [PMID 22939629]; INIP (BioGRID) [PMID 35271311]; INTS1 (DIP/BioGRID) [PMID 18562274, 29395067, 35271311]; INTS10 (DIP/BioGRID) [PMID 18562274, 29395067, 35271311]; INTS11 (BioGRID) [PMID 35271311]; INTS12 (DIP/BioGRID) [PMID 18562274, 29395067, 35271311]; INTS13 (BioGRID) [PMID 35271311]; INTS14 (BioGRID) [PMID 35271311]; INTS15 (BioGRID) [PMID 35271311]; INTS2 (DIP/BioGRID) [PMID 18562274, 35271311]; INTS3 (BioGRID) [PMID 35271311]; INTS4 (BioGRID) [PMID 29395067, 35271311]; INTS6 (DIP/BioGRID) [PMID 18562274, 35271311]; INTS6L (BioGRID) [PMID 35271311]; INTS7 (BioGRID) [PMID 35271311]; INTS8 (BioGRID) [PMID 35271311]; INTS9 (BioGRID) [PMID 35271311]; IWS1 (IntAct/BioGRID) [PMID 26496610, 35271311]; JADE1 (IntAct/BioGRID) [PMID 26496610]; JMJD1C (BioGRID) [PMID 29395067]; KDM2B (BioGRID) [PMID 29395067]; KHDRBS2 (IntAct/BioGRID) [PMID 28514442, 33961781]; KIF14 (BioGRID) [PMID 31586073].
SUPT5H interacts with KMT2A (BioGRID) [PMID 29395067]; KMT2D (BioGRID) [PMID 29395067]; LCA5 (IntAct/BioGRID) [PMID 26638075]; LENG8 (BioGRID) [PMID 29395067]; LEO1 (IntAct/BioGRID) [PMID 26344197, 26496610, 35271311]; LMAN2 (IntAct/BioGRID) [PMID 21988832]; LMNA (IntAct/BioGRID) [PMID 22412018, 29568061]; LMNB1 (BioGRID) [PMID 35271311]; LTK (IntAct/BioGRID) [PMID 35384245]; MAD1L1 (IntAct/BioGRID) [PMID 27107012]; MAGOHB (BioGRID) [PMID 35271311]; MAML3 (IntAct/BioGRID) [PMID 20211142]; MAP2K3 (IntAct/BioGRID) [PMID 31980649]; MAX (BIND) [PMID 12808131]; MCM10 (IntAct/BioGRID) [PMID 26496610]; MED14 (IntAct/BioGRID) [PMID 26496610]; MED17 (DIP/BioGRID) [PMID 18562274, 33961781]; MED27 (DIP) [PMID 18562274]; MED31 (IntAct) [PMID 16169070]; MIOS (IntAct/BioGRID) [PMID 27173435]; MMGT1 (BioGRID) [PMID 27342126]; MNAT1 (BioGRID) [PMID 16327805]; MOB3C (BioGRID) [PMID 37536630]; MOV10 (BioGRID) [PMID 22658674]; MRPL42 (BioGRID) [PMID 33961781].
SUPT5H interacts with MRTO4 (BioGRID) [PMID 26344197]; MSH2 (BioGRID) [PMID 22863883]; MSH6 (BioGRID) [PMID 22863883]; MYC (BIND/BioGRID) [PMID 12808131, 36424410]; MYCBP (IntAct/BioGRID) [PMID 24981860]; NABP2 (BioGRID) [PMID 35271311]; NCBP1 (BioGRID) [PMID 35271311]; NCBP2 (BioGRID) [PMID 35271311]; NCBP3 (IntAct/BioGRID) [PMID 26496610]; NCL (BioGRID/HPRD) [PMID 10393184, 26344197, 35831314]; NCOA5 (BioGRID) [PMID 29395067]; NCOR1 (BioGRID) [PMID 29395067]; NCOR2 (BioGRID) [PMID 29395067]; NDN (IntAct/BioGRID) [PMID 32529326]; NEK7 (IntAct/BioGRID) [PMID 32707033]; NELFA (IntAct/DIP/BioGRID/HPRD) [PMID 11112772, 12612062, 18562274, 26496610, 35271311]; NELFB (DIP/BioGRID) [PMID 11940650, 18562274, 35271311]; NELFCD (DIP/BioGRID/HPRD) [PMID 12612062, 18562274, 35271311]; NELFE (DIP/BioGRID/HPRD) [PMID 11112772, 18562274, 35271311]; NENF (BioGRID) [PMID 22939629]; NFATC2 (BioGRID) [PMID 27637333]; NFRKB (BioGRID) [PMID 29395067]; NIPBL (BioGRID) [PMID 29395067]; NOLC1 (IntAct/BioGRID) [PMID 26496610]; NOP56 (BioGRID) [PMID 34079125].
SUPT5H interacts with NPAT (BioGRID) [PMID 29395067]; NSMF (BioGRID) [PMID 10199401]; NTRK1 (BioGRID) [PMID 25921289]; NUP50 (BioGRID) [PMID 34079125]; NUPR1 (BioGRID) [PMID 32780723]; NXF1 (BioGRID) [PMID 22658674, 29395067]; OBSL1 (BioGRID) [PMID 24711643]; OCIAD2 (IntAct/BioGRID) [PMID 30021884]; OFD1 (IntAct/BioGRID) [PMID 26638075]; PAF1 (IntAct/BioGRID) [PMID 26344197, 26496610, 35271311]; PAICS (BioGRID) [PMID 22863883]; PAK4 (BioGRID) [PMID 26186194]; PAK5 (IntAct/BioGRID) [PMID 28514442, 33961781]; PAPOLA (BioGRID) [PMID 26344197]; PARP1 (BioGRID) [PMID 34079125, 35013556]; PCBD1 (IntAct/BioGRID) [PMID 20211142]; PCF11 (BioGRID) [PMID 29395067]; PCM1 (IntAct/BioGRID) [PMID 26638075]; PDCD4 (BioGRID) [PMID 29395067]; PDE5A (IntAct/BioGRID) [PMID 27173435]; PGK1 (BioGRID) [PMID 34133714]; PHF2 (BioGRID) [PMID 35271311]; PHF3 (IntAct/BioGRID) [PMID 26496610, 29395067, 35271311]; PHF8 (BioGRID) [PMID 35271311]; PHYHIP (IntAct/HPRD) [PMID 16169070].
SUPT5H interacts with PIGF (BioGRID) [PMID 33961781]; PIN1 (IntAct/BioGRID/HPRD) [PMID 11575923, 21988832, 32296183]; PLEKHA4 (BioGRID) [PMID 31091453]; PLEKHJ1 (BioGRID) [PMID 33961781]; PLEKHO1 (IntAct/BioGRID) [PMID 28514442]; PLOD2 (BioGRID) [PMID 22863883]; PNN (BioGRID) [PMID 35271311]; PNO1 (IntAct/HPRD) [PMID 16169070]; POC1A (IntAct/BioGRID) [PMID 26496610]; POLR1G (BioGRID) [PMID 34079125]; POLR2A (IntAct/DIP/BioGRID/HPRD) [PMID 9450929, 10075709, 10454543, 11112772, 11940650, 18197258 and 10 more]; POLR2B (IntAct/DIP/BioGRID) [PMID 18562274, 26344197, 26496610, 29395067, 35271311]; POLR2C (IntAct/DIP/BioGRID) [PMID 18562274, 26344197, 26496610, 35271311]; POLR2D (IntAct/BioGRID) [PMID 26496610, 35271311]; POLR2E (IntAct/DIP/BioGRID) [PMID 18562274, 26344197, 26496610, 35271311]; POLR2F (IntAct/BioGRID/HPRD) [PMID 10393184, 26344197, 26496610, 35271311]; POLR2G (IntAct/BioGRID) [PMID 26496610, 35271311]; POLR2H (IntAct/DIP/BioGRID) [PMID 18562274, 26344197, 26496610]; POLR2I (IntAct/BioGRID) [PMID 26496610, 35271311]; POLR2J (IntAct/DIP/BioGRID) [PMID 18562274, 26496610, 35271311]; POLR2K (BioGRID) [PMID 35271311]; POLR2L (IntAct/BioGRID) [PMID 26496610, 35271311]; PPIA (IntAct/HPRD) [PMID 16169070]; PPP1R10 (BioGRID) [PMID 35271311]; PPP2CA (BioGRID) [PMID 35271311].
SUPT5H interacts with PPP2CB (BioGRID) [PMID 35271311]; PPP2R1A (BioGRID) [PMID 35271311]; PPP2R1B (BioGRID) [PMID 35271311]; PPP2R2D (IntAct/HPRD) [PMID 16169070]; PPP4C (IntAct/BioGRID) [PMID 24981860, 27880917, 29395067, 35271311]; PPP4R2 (BioGRID) [PMID 29395067, 35271311]; PPP4R3A (BioGRID) [PMID 35271311]; PPP4R3B (BioGRID) [PMID 29395067]; PPT2 (BioGRID) [PMID 22939629]; PRKN (BioGRID) [PMID 35256949, 35987950]; PRMT1 (BioGRID/HPRD) [PMID 12718890]; PRMT5 (IntAct/DIP/BioGRID/HPRD) [PMID 12718890, 18562274, 24981860]; PRPF8 (BioGRID) [PMID 35271311]; PSMA5 (BioGRID) [PMID 34831298]; PTPN11 (IntAct) [PMID 35384245]; PYHIN1 (IntAct/BioGRID) [PMID 25665578, 28077445]; RAMP1 (BioGRID) [PMID 33961781]; RANBP3 (BioGRID) [PMID 22863883]; RANGAP1 (BioGRID) [PMID 26344197]; RAVER1 (BioGRID) [PMID 29395067]; RBM33 (BioGRID) [PMID 29395067]; RBM8A (BioGRID) [PMID 35271311]; RCOR3 (BioGRID) [PMID 29395067]; RECQL4 (BioGRID) [PMID 29229926]; RECQL5 (DIP/BioGRID) [PMID 18562274, 29395067].
SUPT5H interacts with RET (BioGRID) [PMID 26638075]; RIOK1 (IntAct/BioGRID) [PMID 32707033]; RNF2 (BioGRID) [PMID 24457600]; RNF20 (BioGRID) [PMID 29395067]; RNF214 (IntAct/BioGRID) [PMID 26496610]; RNF34 (IntAct/BioGRID) [PMID 24981860]; RNF40 (BioGRID) [PMID 29395067]; RNGTT (IntAct/BioGRID) [PMID 27432908, 27880917, 28675297, 29395067]; RNPS1 (BioGRID) [PMID 35271311]; RPL31 (BioGRID) [PMID 34079125]; RPL8 (IntAct) [PMID 16169070]; RPL9 (BioGRID) [PMID 34133714]; RPL9P7 (BioGRID) [PMID 34133714]; RPL9P8 (BioGRID) [PMID 34133714]; RPRD1B (IntAct/BioGRID) [PMID 26496610, 29395067, 35271311]; RPRD2 (IntAct/BioGRID) [PMID 26496610, 29395067, 35271311]; RPS24 (BioGRID) [PMID 34079125]; RTF1 (BioGRID) [PMID 26344197, 29395067]; SAFB2 (BioGRID) [PMID 35271311]; SAMHD1 (BioGRID) [PMID 22863883]; SAP30BP (IntAct/HPRD) [PMID 16169070]; SART1 (BioGRID) [PMID 35271311]; SCAF1 (BioGRID) [PMID 29395067]; SCAF11 (BioGRID) [PMID 29395067, 35271311]; SCAF4 (BioGRID) [PMID 29395067, 35271311].
SUPT5H interacts with SEC24C (BioGRID) [PMID 22863883]; SEC61B (BioGRID) [PMID 29395067]; SEM1 (BioGRID) [PMID 35271311]; SET (BioGRID) [PMID 22863883]; SETD5 (BioGRID) [PMID 29395067]; SETX (IntAct/BioGRID) [PMID 26496610]; SF1 (BioGRID) [PMID 22863883]; SHMT2 (BioGRID) [PMID 22658674]; SIK1 (IntAct/BioGRID) [PMID 21988832]; SIRT6 (BioGRID) [PMID 24169447, 34244565]; SIRT7 (BioGRID) [PMID 22586326]; SKIC8 (IntAct/BioGRID) [PMID 26496610]; SLC35G1 (BioGRID) [PMID 33961781]; SLU7 (BioGRID) [PMID 33961781]; SLX4 (BioGRID) [PMID 37071664]; SMC3 (BioGRID) [PMID 21880767]; SNRNP200 (BioGRID) [PMID 35271311]; SNRNP40 (BioGRID) [PMID 35271311, 37689310]; SNRNP48 (BioGRID) [PMID 34133714]; SNRPA (BioGRID) [PMID 35271311]; SNRPB (BioGRID) [PMID 35271311]; SNRPC (BioGRID) [PMID 35271311]; SNRPD1 (IntAct/BioGRID) [PMID 24981860]; SNRPF (BioGRID) [PMID 35271311]; SNX4 (IntAct/BioGRID) [PMID 21988832].
SUPT5H interacts with SOX2 (IntAct/BioGRID) [PMID 23667531, 26186194]; SPDYE4 (IntAct) [PMID 35016035]; SPEN (BioGRID) [PMID 29395067]; SSBP3 (IntAct/BioGRID) [PMID 20211142]; SSRP1 (BioGRID) [PMID 35271311]; STK11 (BioGRID) [PMID 33961781]; STRIP2 (BioGRID) [PMID 33961781]; SUB1 (BioGRID) [PMID 26344197]; SUMO2 (BioGRID) [PMID 32786267]; SUPT16H (BioGRID) [PMID 35271311]; SUPT4H1 (IntAct/DIP/BioGRID/HPRD) [PMID 10075709, 10454543, 12612062, 12653964, 12718890, 17404243 and 14 more]; SUPT6H (IntAct/DIP/BioGRID) [PMID 18562274, 26344197, 26496610, 29395067, 35271311]; SWAP70 (BioGRID) [PMID 22863883]; SYNE1 (BioGRID) [PMID 26496610]; SYNE2 (IntAct/BioGRID) [PMID 26496610]; SYT6 (BioGRID) [PMID 33961781]; TAF1 (BIND) [PMID 12808131]; TAF15 (BioGRID) [PMID 35271311]; TAF6 (BioGRID) [PMID 26344197]; TASOR (BioGRID) [PMID 29395067]; TCEA1 (DIP) [PMID 18562274]; TCF20 (BioGRID) [PMID 29395067]; TERF1 (IntAct/BioGRID) [PMID 21044950]; TERF2 (BioGRID) [PMID 35271311]; TERF2IP (BioGRID) [PMID 34079125].
SUPT5H interacts with TEX11 (BioGRID) [PMID 30217970]; THOC1 (BioGRID) [PMID 35271311]; THRAP3 (BioGRID) [PMID 35271311]; TLE5 (IntAct/BioGRID) [PMID 27107012]; TLK2 (IntAct) [PMID 33323470]; TNIK (IntAct) [PMID 31413325]; TNIP2 (BioGRID) [PMID 27609421]; TNS2 (IntAct/BioGRID) [PMID 27880917]; TOP1 (BioGRID) [PMID 35271311]; TOX4 (BioGRID) [PMID 35271311]; TP53 (IntAct/BioGRID) [PMID 32807901, 34591612]; TRIM25 (BioGRID) [PMID 29117863]; TRIM67 (BioGRID) [PMID 36215168]; TUBA1B (IntAct/BioGRID) [PMID 24981860]; U2SURP (BioGRID) [PMID 35831314]; UBN2 (BioGRID) [PMID 29395067]; UBR4 (BioGRID) [PMID 35831314]; UBR5 (BioGRID) [PMID 27647897, 29395067]; USP1 (BioGRID) [PMID 36352191]; VPS26B (BioGRID) [PMID 26186194]; WAC (BioGRID) [PMID 29395067]; WASHC2A (BioGRID) [PMID 35831314]; WBP11 (BioGRID) [PMID 35831314]; WDR33 (BioGRID) [PMID 29395067]; WDR70 (BioGRID) [PMID 35831314].
SUPT5H interacts with WDR76 (BioGRID) [PMID 31353912]; WDR77 (IntAct/BioGRID) [PMID 24981860, 28977470]; WDR82 (BioGRID) [PMID 35271311]; WIF1 (BioGRID) [PMID 33961781]; WIPF1 (IntAct/BioGRID) [PMID 26496610]; WWP2 (BioGRID) [PMID 31048545]; XRCC5 (HPRD) [PMID 12391174]; XRCC6 (BioGRID) [PMID 22863883, 30585729]; YBX2 (BioGRID) [PMID 34133714]; ZBTB3 (IntAct/BioGRID) [PMID 20211142]; ZC3H18 (BioGRID) [PMID 35271311]; ZC3H4 (BioGRID) [PMID 29395067, 35271311]; ZEB2 (BioGRID) [PMID 29395067]; ZFYVE9 (IntAct/BioGRID/HPRD) [PMID 15231748]; ZMYM4 (BioGRID) [PMID 29395067]; ZNF106 (BioGRID) [PMID 29395067]; ZNF330 (BioGRID) [PMID 34079125]; ZNF496 (IntAct/BioGRID) [PMID 20211142]; ZNF512B (IntAct/BioGRID) [PMID 15231748]; ZNF655 (BioGRID) [PMID 35271311]; ZRANB1 (BioGRID) [PMID 33853758, 35944360].
SUPT5H is in a complex with CCNT1 (CORUM) [PMID 11145967]; CDK9 (CORUM) [PMID 10393184, 11145967]; HTATSF1 (CORUM) [PMID 10393184]; NCL (CORUM) [PMID 10393184]; POLR2A (CORUM) [PMID 10393184]; SUPT4H1 (IntAct/CORUM) [PMID 9450929, 10075709, 14681455, 19860741, 26496610, 31123063].